Organism: Homo sapiens
Source: Harmonizome dataset GO Molecular Function Annotations 2025
Set type: molecular function
Association: gene-molecular function associations from curated gene annotations
Measurement: association by literature curation

Genes (8):
EGLN1, EGLN2, EGLN3, P4HA1, P4HA2, P4HA3, P4HB, P4HTM

Set: peptidyl-proline 4-dioxygenase activity
Catalysis of the reaction: peptidyl L-proline + 2-oxoglutarate + O2 = peptidyl trans-4-hydroxy-L-proline + succinate + CO2. (Gene Ontology, GO_0031545)
Link: http://amigo.geneontology.org/amigo/term/GO:0031545
